Organism: Homo sapiens
Source: Enrichr library Rare Diseases AutoRIF Gene Lists
Set type: genes associated with a disease
Resource: https://amp.pharm.mssm.edu/geneshot/

Genes (14):
TBK1, GNS, INS, NOTCH1, XPOT, PTPN11, RNASET2, CALY, MED13L, TBX5, TBX3, RASSF3, IGHV1-69, PTER

Set: Chromosome 12 trisomy 12q
